Acetylcholine Neurotransmitter Release Cycle
Rattus norvegicus, Reactome, Enrichment Map gene sets

Identifier: R-RNO-264642.1
Note: members projected from human orthologs

Genes (17):
- Slc18a3 (solute carrier family 18 member A3)
- Ppfia2 (PPFI scaffold protein A2)
- Tspoap1 (TSPO associated protein 1)
- Ppfia3 (PPFI scaffold protein A3)
- Unc13b (unc-13 homolog B)
- Cplx1 (complexin 1)
- Slc5a7 (solute carrier family 5 member 7)
- Stx1a (syntaxin 1A)
- Rab3a (RAB3A, member RAS oncogene family)
- Chat (choline O-acetyltransferase)
- Vamp2 (vesicle-associated membrane protein 2)
- Snap25 (synaptosome associated protein 25)
- Syt1 (synaptotagmin 1)
- Stxbp1 (syntaxin binding protein 1)
- Ppfia4 (PPFI scaffold protein A4)
- Rims1 (regulating synaptic membrane exocytosis 1)
- Ppfia1 (PPFI scaffold protein A1)
